Organism: Candida albicans SC5314
Source: Gene Ontology annotations
Aspect: biological process
Evidence codes: IMP mutant phenotype

Genes annotated directly (2):
- RCH1 (Rch1p): acts upstream of or within, IMP PMID:22530691
- FIG1 (Fig1p): acts upstream of or within, IMP PMID:21216943

Further genes annotated to more specific terms (4):
CCH1, FLC2, MID1, YVC1

GO term: calcium ion import
The directed movement of calcium ions into a cell or organelle.
Identifier: GO:0070509
Synonyms: calcium ion uptake
Parent terms: is a calcium ion transport
Child terms with annotated genes: calcium ion import across plasma membrane (4)
